Organism: Homo sapiens
Source: DrugCentral

Targets (40):
- KCNV2 (potassium voltage-gated channel modifier subfamily V member 2): blocker; mechanism of action; ion channel
- KCNA3 (potassium voltage-gated channel subfamily A member 3): blocker; mechanism of action; ion channel
- KCNA5 (potassium voltage-gated channel subfamily A member 5): blocker; mechanism of action; ion channel
- KCND2 (potassium voltage-gated channel subfamily D member 2): blocker; mechanism of action; ion channel
- KCNA1 (potassium voltage-gated channel subfamily A member 1): blocker; mechanism of action; ion channel
- KCNQ4 (potassium voltage-gated channel subfamily Q member 4): blocker; mechanism of action; ion channel
- KCNG4 (potassium voltage-gated channel modifier subfamily G member 4): blocker; mechanism of action; ion channel
- KCNS1 (potassium voltage-gated channel modifier subfamily S member 1): blocker; mechanism of action; ion channel
- KCNH1 (potassium voltage-gated channel subfamily H member 1): blocker; mechanism of action; ion channel
- KCNA10 (potassium voltage-gated channel subfamily A member 10): blocker; mechanism of action; ion channel
- KCNV1 (potassium voltage-gated channel modifier subfamily V member 1): blocker; mechanism of action; ion channel
- KCNH8 (potassium voltage-gated channel subfamily H member 8): blocker; mechanism of action; ion channel
- KCNS3 (potassium voltage-gated channel modifier subfamily S member 3): blocker; mechanism of action; ion channel
- KCNF1 (potassium voltage-gated channel modifier subfamily F member 1): blocker; mechanism of action; ion channel
- KCNH2 (potassium voltage-gated channel subfamily H member 2): blocker; mechanism of action; ion channel
- KCNC1 (potassium voltage-gated channel subfamily C member 1): blocker; mechanism of action; ion channel
- KCNA2 (potassium voltage-gated channel subfamily A member 2): blocker; mechanism of action; ion channel
- KCNA4 (potassium voltage-gated channel subfamily A member 4): blocker; mechanism of action; ion channel
- KCNB1 (potassium voltage-gated channel subfamily B member 1): blocker; mechanism of action; ion channel
- KCNG1 (potassium voltage-gated channel modifier subfamily G member 1): blocker; mechanism of action; ion channel
- KCNA7 (potassium voltage-gated channel subfamily A member 7): blocker; mechanism of action; ion channel
- KCNH5 (potassium voltage-gated channel subfamily H member 5): blocker; mechanism of action; ion channel
- KCNS2 (potassium voltage-gated channel modifier subfamily S member 2): blocker; mechanism of action; ion channel
- KCNG2 (potassium voltage-gated channel modifier subfamily G member 2): blocker; mechanism of action; ion channel
- KCNG3 (potassium voltage-gated channel modifier subfamily G member 3): blocker; mechanism of action; ion channel
- KCND3 (potassium voltage-gated channel subfamily D member 3): blocker; mechanism of action; ion channel
- KCND1 (potassium voltage-gated channel subfamily D member 1): blocker; mechanism of action; ion channel
- KCNB2 (potassium voltage-gated channel subfamily B member 2): blocker; mechanism of action; ion channel
- KCNC4 (potassium voltage-gated channel subfamily C member 4): blocker; mechanism of action; ion channel
- KCNH3 (potassium voltage-gated channel subfamily H member 3): blocker; mechanism of action; ion channel
- KCNQ2 (potassium voltage-gated channel subfamily Q member 2): blocker; mechanism of action; ion channel
- KCNA6 (potassium voltage-gated channel subfamily A member 6): blocker; mechanism of action; ion channel
- KCNC3 (potassium voltage-gated channel subfamily C member 3): blocker; mechanism of action; ion channel
- KCNH6 (potassium voltage-gated channel subfamily H member 6): blocker; mechanism of action; ion channel
- KCNQ1 (potassium voltage-gated channel subfamily Q member 1): blocker; mechanism of action; ion channel
- KCNQ3 (potassium voltage-gated channel subfamily Q member 3): blocker; mechanism of action; ion channel
- KCNH4 (potassium voltage-gated channel subfamily H member 4): blocker; mechanism of action; ion channel
- KCNH7 (potassium voltage-gated channel subfamily H member 7): blocker; mechanism of action; ion channel
- KCNQ5 (potassium voltage-gated channel subfamily Q member 5): blocker; mechanism of action; ion channel
- KCNC2 (potassium voltage-gated channel subfamily C member 2): blocker; mechanism of action; ion channel

Compound: guanidine
